Organism: Escherichia coli K-12
Source: Gene Ontology annotations
Aspect: molecular function
Evidence codes: IDA direct assay; IEA electronic annotation; IMP mutant phenotype

Genes annotated directly (1):
- citX (apo-citrate lyase phosphoribosyl-dephospho-CoA transferase): enables, IMP PMID:10924139; IDA PMID:11042274; IEA

GO term: holo-citrate lyase synthase activity
Catalysis of the reaction: apo-citrate lyase + 2'-(5''-triphosphoribosyl)-3'-dephospho-CoA = diphosphate + holo-citrate lyase.
Identifier: GO:0050519
Parent terms: is a nucleotidyltransferase activity
